DOPA-Responsive Dystonia
Mus musculus, SMPDB, Enrichment Map gene sets

Identifier: SMP0000486
Note: members projected from human orthologs

Genes (8):
Akr1b1 Cbr1 Dhfr Gch1 Gchfr Pts Qdpr Spr
